Organism: Homo sapiens
Source: DisGeNET, curated associations
Class: Pathologic Function

Associated genes (10):
- APP (amyloid beta precursor protein): score 0.30; GENOMICS_ENGLAND; 1 papers
- COL3A1 (collagen type III alpha 1 chain): score 0.30; GENOMICS_ENGLAND; 1 papers
- CST3 (cystatin C): score 0.30; GENOMICS_ENGLAND; 0 papers
- F7 (coagulation factor VII): score 0.30; CTD; 5 papers
- GLA (galactosidase alpha): score 0.30; GENOMICS_ENGLAND; 1 papers
- PLAT (plasminogen activator, tissue type): score 0.30; CTD; 14 papers
- PLAU (plasminogen activator, urokinase): score 0.30; CTD; 4 papers
- ITM2B (integral membrane protein 2B): score 0.30; GENOMICS_ENGLAND; 1 papers
- SLC23A1 (solute carrier family 23 member 1): score 0.30; CTD; 1 papers
- UBIAD1 (UbiA prenyltransferase domain containing 1): score 0.30; CTD; 1 papers

Disease: Brain hemorrhage
UMLS: C0553692
